nephrotic syndrome type 9
Homo sapiens, Rat Genome Database disease ontology annotations

A familial nephrotic syndrome characterized by steroid-resistant proteinuria, hypoalbuminemia and edema with onset in the first or second decade of life that has material basis in homozygous or compound heterozygous mutation in the COQ8B gene on chromosome 19q13.

Identifier: DOID:0080391
Synonyms: ADCK4 & COQ8B-RELATED DISORDERS; COQ8B-RELATED CONDITION; NPHS9
Parent terms: is a autosomal recessive disease; is a familial nephrotic syndrome
Evidence codes: IAGP association of genotype and phenotype

Genes annotated directly (1):
- COQ8B (coenzyme Q8B): IAGP from ClinVar; IAGP from OMIM; IAGP from ClinVar PMID:16199547; 3 more
